# ARID2 (AT-rich interaction domain 2) (part 2 of 4)

Organism: Homo sapiens
Source: TFLink, small- and large-scale evidence

Targets, continued:
FAM114A2, ADIPOR2, MRPL38, CARF, PTP4A3, UBE3C, ANKAR, STIL, CCDC78, ESYT2, LRRK2, ZNF471, MPC2, ERGIC1, BMPR2, SYNJ2BP, RGMA, CPOX, TAF6L, CHRNA4, CLSTN2, TMEM114, LRRC24, CABLES1, ZBTB39,
KHNYN, SEMA3C, MYL12A, JAG2, LRRC27, UTP14A, VSIG10, ROGDI, BUB1B, RBBP8, ME2, RPRD1B, MALT1, BRME1, MID2, WSB2, CHST1, EIF2S1, ALDOC, MDH1B, ACAN, FRMD4A, SMIM5, SLC18A3, ACADVL,
DACT3, COG5, ZNF597, HINT1, PCDHB2, ZCWPW2, RBBP4, ZFAND1, CDK12, PROKR1, RRP8, SUGP2, CPT1A, HHAT, BIRC2, TTC7A, PGM2L1, C3orf80, USB1, TRIM8, ZNF141, TRIM66, TRAPPC3, ATP2B1, BTBD9,
PDE8A, ADAT1, DBT, TMEM51, SIRPA, HYAL3, ATG16L1, ZNF83, GPR137B, CNIH3, ERF, ABI1, DHRS11, GEN1, COPS8, LRRC8B, SLC39A3, PCDHGA7, DIRAS2, COX16, DENND1B, KCTD1, CDK20, KIAA0040, HSPH1,
FCHSD1, ARHGEF17, LRRIQ1, LYRM4, GALNTL6, SLC7A7, RFPL2, EXTL3, ZNF724, KYAT1, PATZ1, PDZD8, HGH1, FAT4, GHR, KCNK12, POLR2M, UEVLD, KRTCAP2, FLVCR2, CELF6, GMPS, DALRD3, NOVA1, CD9,
RAN, CCDC148, TMEM8B, GAL3ST4, LYN, EPB41L5, SEMA3A, UPF1, MIF, RNF169, CPLX3, FGF9, GNMT, DNMT3B, KHDC4, LRRC40, LRRC4B, TEX9, SERBP1, DCTN3, ABCB10, ARB2A, ARHGEF16, GNB2, TRAV38-2DV8,
FSD1L, CLSPN, TPD52, CMIP, AOPEP, CERK, TMEM242, DPF2, CRPPA, RARS1, ABCC2, COL4A1, ZFHX3, RAB9A, HOXD1, SOS1, ANAPC15, MSMP, UBIAD1, FAM186B, KCNH7, ZNF692, FNDC3B, RPS12, MAFA,
WDR91, NAF1, MICU2, NRG1, USP25, ATXN3, ZNF592, CEBPB, CENPBD1P, RRP12, NOTCH1, TCP11L1, MAGED2, HDAC7, GPR161, MRPL55, ZSCAN2, SLC29A4, FIZ1, PPP2R2D, OSCAR, TADA2B, DGKG, STARD9, UNC5CL,
CAND1, PLEKHA3, SLC27A5, N4BP1, BRSK2, E2F7, NFATC1, ZNF136, IKZF4, ASPHD1, GNG12, SLC25A19, CPD, NIPSNAP2, GADD45G, SLC16A5, AURKA, ITGA4, WIZ, NYAP2, TLCD4-RWDD3, ST6GALNAC2, MACROH2A1, FIG4, MLST8,
RAI1, DNASE1L1, FUCA1, ERICH3, SLC2A1, UQCRQ, RPL36, COG1, IL1A, DHFR2, TNFRSF8, RNF168, SCARA3, SELENON, UNC13B, NCBP1, FANCG, PLA2G2A, CD74, KRI1, CHAC1, SLC22A15, MCF2L, TBC1D24, POLR1D,
HAUS8, GMFG, KRTDAP, TPST2, PPP5C, JRKL, SAMD10, AREG, N4BP3, KCNK5, SRPRA, NCAPH, RNF123, UQCR10, CALM2, CCL27, TSTD1, GGPS1, RASA1, SYTL2, IL21R, ARL6IP5, TEX30, SNAI3, TMX2,
IGSF1, BAP18, ATG4B, ECHDC1, TTLL9, NRIP1, B3GALT6, RETREG3, CCDC28B, ACTR1B, ZFP30, ZBTB12, DNM1, RPF2, YBEY, SIK3, TUB, ANXA9, GNPTAB, RPS6KA6, SAXO2, NT5DC2, ATP6V1F, CCDC93, MAP3K8,
FRAS1, TSNARE1, SELENOS, FBXL4, CENPE, C14orf119, EHD4, DDI2, ZNF248, SNX18, ST8SIA5, CIAO1, ASAP2, TM4SF4, SECISBP2, LIN28B, TP53, RDH14, NRCAM, PFDN4, N4BP2L2, DTYMK, URB2, PBXIP1, HUWE1,
GATD3B, TEKT2, PLAC9, SLC35A3, MRPL52, SCIN, TMEM219, IL18R1, SGMS1, SLC26A1, RCBTB2, CLOCK, SLCO2B1, SOX6, CCNT2, KLHL28, ZNF142, PUDP, PDCL3, SLC30A7, TXNRD3, SCNN1G, HMBS, LSM12, MRPL35,
ZNRF1, HIVEP2, ETV4, SRGAP1, CYP20A1, ELF4, PCDHB14, IPO9, MRPL58, GUF1, TRAF6, ABLIM3, EPHB6, FMR1, CTDP1, TRAV30, ZNF726, TLCD3A, PKD1, B4GALT5, ESS2, NOM1, NIP7, DYRK3, VEZF1,
EPHB4, THOC5, NOG, GTF2A2, GNAI3, WARS2, CLIC1, ANKIB1, MTDH, LPGAT1, HAPSTR1, ERMAP, CIB4, GAS2, ZNHIT6, EIF4E, MCTS1, JOSD1, MCEE, C1orf54, RER1, DAP3, FSCN2, TMEM138, CTPS1,
ZNF706, HMG20B, RABGEF1, TNRC6B, XKR7, MALL, GADD45B, TSPYL2, PODNL1, RANBP10, ZDHHC2, BZW1, PTPRQ, ITM2B, PRKCI, PDS5B, H2AC6, GRIN1, LONRF1, TOMM20L, NNMT, KLLN, MYL11, CFAP91, DLST,
PLGRKT, CSNK2A1, GAS6, HDHD2, TFDP1, UBXN7, PROSER1, KL, CYP2E1, ZNF665, INCENP, CTF1, TRPA1, PNPLA6, NRDC, TOGARAM1, VWA8, DCTN1, NXPH3, ABHD17A, GFOD1, BUD23, AHSA2P, ZNF555, PCNP,
GPX4, TGFBR1, IPO7, PCDHA3, SERTAD1, TMEM107, RAB5A, NOL4L, AHSG, GADD45A, EDC4, TRMT9B, TWF2, H2AC20, SMG1, ANP32B, SCYL2, UTP23, PKM, TMEM201, COPS9, FSTL5, SH3GL2, XRCC2, ZNF774,
TNKS, CARTPT, TRIM2, TSSC4, DTD1, XPO4, SPC25, ZNF530, PPARGC1A, FPGS, ANXA2R, PPP6R3, CXCR4, MSI2, PPP2R3C, TCIM, APEH, FOSL2, POLDIP2, PHF6, NIPA2, SCD, NUP210, SEC63, ARHGEF3,
NOC4L, TMEM200A, RBBP7, ZFPM2, LRTOMT, EPS8, PYY, GTF2E1, CTCF, CHEK2, RBMX, ACAA2, PRPSAP1, ZDHHC21, XPO1, C8orf88, HERC4, TUBGCP4, CTDSP2, TIMMDC1, LIME1, EBF3, BLVRB, NR1D1, POMZP3,
DCDC2, CD99L2, DORIP1, ACADM, LNP1, CCDC102B, CFAP126, CTNNA2, DNAAF8, AKIRIN2, ANGPTL1, AASDHPPT, TSSK4, RLF, DDX25, TOX4, TGFB2, CCDC59, PEX10, HYAL2, CLCN5, RSAD2, KAT8, MRFAP1L1, NAXD,
CDCA3, TTC12, LRRC23, KLHL5, ZZEF1, SEMA3B, LAMP2, GSPT2, PCNX4, ZNF154, RBCK1, POLL, SULT1A1, IRAK2, FRMD4B, DHFR, MMP24, TCTN2, GALR2, ACACB, GALE, TLN1, ARRB1, RPLP1, POLA1,
GNG10, KLHDC8A, RAB28, MMP24OS, SPOPL, PPP1CB, KLHDC3, BMAL2, RNF214, JMJD6, EEF1AKMT1, BRD10, SENP2, TRIM28, STK26, ZNF431, SLF2, BCAS2, NCAPD3, SLC25A32, TMEM170A, TTC3, ZNF654, TFAP4, SPESP1,
HLCS, NECAB2, SLC44A2, TMED9, HEY2, BUB1, SPATA33, CLK4, KBTBD8, MAN1A1, F12, MPP2, IGF2BP1, MYADM, TZMP1, IFT122, COG8, EFR3B, KIFC1, GNG13, CLVS2, GRB10, STC1, PAK1IP1, ZUP1,
GPR137, SLC2A11, NEIL1, MEF2A, CENPW, GPD1, KANTR, NPNT, ZCCHC2, PTEN, PPP1R1A, MRPL9, TIMM29, DNAJC10, ZDHHC5, CLASRP, PPFIBP2, KBTBD2, ZSWIM9, MACO1, RWDD1, PPP1CA, SYDE2, CERS5, PSMD4,
DNAJC4, CHCHD5, CACNA1G, CDC27, PCYOX1, CHLSN, BRAP, PDP1, COP1, BCAS3, SMARCA2, SCYL1, ST3GAL2, SLC4A8, JARID2, SLC1A6, HDDC2, RNF167, PEAK1, TWIST1, WDR73, SEPTIN1, ZFP91-CNTF, SAMD11, COX15,
CHMP1B, PLEKHF1, PTGFRN, CHD3, APBA3, FLT4, ADAM32, MAPK8, SMIM7, PURB, CFAP20DC, ZMAT5, SLC38A9, PICK1, ANXA4, CDC7, WDR13, DET1, UBE2J2, VEGFC, COLGALT2, COG3, PIGZ, SYNPO2, CTC1,
SDHAF4, ADGRA1, LEO1, INO80C, XYLT2, PACRG, CRIP1, RFX2, VRK1, CUL4B, SGSM2, HSBP1, GPAT4, BPTF, SCARB1, DNAI7, HAUS4, UBQLN1, CPSF6, ZNF268, CCDC30, NDUFB9, POU6F1, CCDC82, SLC44A1,
GOLGA7, ADAMTS1, DYNLT1, HCN2, PRKCSH, OSGEPL1, ZBTB10, CDK5R1, SYCP2, GTPBP8, INTS6L, NUDT7, KLHDC10, RIBC2, MRPL14, PRR4, ANKRD52, OSBP, HOXD11, FNTB, CHST12, SMG8, LRIF1, PPM1H, TMEM160,
HAX1, LRRC37B, INPP4B, STK32C, ATP6V0A1, RUSC1, WDR45B, RAB29, SLC35D1, WEE1, HELB, SBF2, ZNF862, ANKUB1, NR3C2, THNSL2, CNN2, BCCIP, PLD1, METRNL, PNPO, PRKCB, ZSCAN18, SEC22C, NT5C,
SLC46A1, AKAP8, FHDC1, CADPS, OLFML2A, SRFBP1, PRKAR1B, SLC16A12, GLUL, CCNA1, MAPK9, BMP8B, SLC35H1, ACSS3, C6orf132, ZNF628, CSTF3, USP32, CCND3, PEDS1-UBE2V1, SYCE1L, LGALS3BP, PDAP1, ZNF175, KRT18,
PSMD8, SLC4A2, NPAT, GSX2, SCN5A, ZNF77, PPARA, PROCR, MTERF1, C11orf68, ICE2, SIRT2, CAPG, PIK3R3, NR3C1, RP1, SRSF3, SUCO, SAXO4, DAB2, DGAT1, DKC1, SCG3, ZNF397, RLIG1,
SNW1, EFHC1, G6PC3, TOMM6, MTR, CYFIP1, ORC2, RAG2, HPF1, VPS37D, SOX8, ANKDD1B, SHLD2, BKGD, BCL2L2, MAP3K5, PNPLA4, MFSD2A, SLC16A3, PHGDH, GTF3C3, RNASE8, INTS1, UAP1L1, GGCX,
CDH13, COX6B2, PSMC4, SETD9, GFER, PSMG4, LCA5L, ERLIN2, MYEF2, ACSS2, LYRM2, ASAP1, PTGES3L, TMEM144, TRNP1, SSR2, SYT6, CHID1, HSD17B7, PIGS, HARBI1, UBE2H, NCEH1, GALNS, ATP2A1,
ATP10D, UNC93A, GOLGA7B, HDAC2, PTP4A1, TMEM9B, TXNL4B, ADGRV1, TLR3, CISD3, RBM3, NRP2, C1orf21, INO80D, ZNF16, ATP5ME, TMEM205, DDX21, H2BC15, EPB41L3, GOLGB1, SMAD2, TBXA2R, VCL, ATG9A,
MTSS2, ARPIN, UBE2M, CCDC90B, ISLR2, AK4, CDKN1C, RPE, SEM1, ATP9B, ERCC6L2, SH3GLB1, PLPP3, NOP53, MAF1, CBR1, CKLF-CMTM1, MSANTD4, ITPKB, CTNND2, ABHD14B, DZIP3, HEXB, RFX3, HERC6,
RBM26, DMAC2L, C4orf36, ASB3, CNNM3, C19orf48P, USHBP1, MAGT1, PACSIN3, SOSTDC1, POLRMT, YKT6, TBC1D32, ZNF589, BCO2, YTHDC2, GCH1, TMEM62, DCLRE1B, UBXN11, FOXO3, DTX4, SH3BGRL3, MCAT, LMF2,
GPAA1, MIDN, RHBDD1, CALD1, TRPS1, UQCRB, TMEM105, NELFA, MC3R, PKIB, SEMA3D, PPP6C, ISM1, HOMER1, MCAM, SPMAP2L, NETO2, TAOK1, KCNS2, ADH4, ZNF420, ZNHIT3, PPP1R8, EP300, ANKRD13C-DT,
KLHL11, HRCT1, NDOR1, MCM2, DEGS2, ANKZF1, SNX5, ABHD4, DKKL1, ACVR2A, ZNF836, TFB1M, RHOU, PLEKHA2, RCC2, SCN8A, RLIM, DCAF7, SMPD2, TRAK2, PTP4A2, IDH2, PPCS, KDM2B, FOXO4,
H1-5, CCDC13, RFLNA, DNM3, DNAJC9, SHH, SRRM3, STT3B, DDX59, ANP32E, PXMP2, PPP1R21, ARHGAP9, RNASEH2B, PPP1R35, RAD9B, YEATS4, TMEM79, ZNF540, SGTA, ZNF860, TBXAS1, SMG5, ADK, HES6,
BLTP3A, CHFR, LMTK2, DNMBP, S1PR3, BNIP2, CIAO3, DEDD, ITGA6, UBAC2, EMC9, PRIMPOL, SLITRK2, ATL3, FAM78A, ARV1, CEACAM1, FBXO48, BSDC1, ASXL2, SIRT3, RPRM, ZNF195, CCDC186, MRPS31,
UBR2, LONRF3, RIC1, MRPL12, PLCB2, SWI5, DOCK6, RPUSD3, SNAI1, SNRNP40, RPL35, RNF25, PYCR2, CCAR2, ABHD1, TAP2, ZNF107, SLC68A1, EBF4, UROS, EOMES, STK3, RAB10, SHROOM1, KIAA0513,
GGN, RABL6, ZNF717, PPP4R3B, GATB, CYP4B1, PCDH12, NCBP2AS2, NR6A1, PHF12, GID8, ADAM23, IL5, ZNF573, DSN1, TMEM14A, RAD51C, EMC3, PRICKLE3, MICOS10-NBL1, CSKMT, DTD2, FXN, NDUFC2, NXN,
CROT, SMARCA5, THPO, AMFR, ANKRD11, METTL15, MAPKAPK5, CADM1, COXFA4L2, MAD2L2, LRPAP1, TDP2, TRIM13, ERCC5, CRACD, POMP, RTKN, CLU, PUS10, RAD52, SHISA4, BMP1, RAB11FIP4, STXBP6, CCDC154,
HARS1, SEZ6L, ZXDC, CTXN1, PLAC8, PCK2, PLPP5, LRP10, NDUFAF3, VRK3, RAE1, OXGR1, CASZ1, TRIM27, DHX36, FBXO24, SH3BGR, NAPEPLD, KDM5B, ZNF711, PDK3, TK1, PKD2, KIAA0232, REPS1,
HS3ST1, MCM3AP, HES1, METTL8, CATSPERE, TCF7L2, SHFL, HILPDA, CERT1, CENPS, DLGAP1, IGFBPL1, CCN2, VPS37A, RALGPS1, TNFRSF14, METTL9, TYW5, NDFIP2, MRPL1, DPM2, POLR1B, FAM149A, RAET1G, LIMK2,
AAR2, SLC25A18, ATOSA, ETF1, RIMOC1, MSRB1, SFTPC, C12orf56, MICU1, HDAC11, MAP4, UNC45A, SLC33A1, H2BC3, RNF103, S100A3, IGFBP7, OGDHL, TRMT10B, NAPB, PDP2, TCAF1, ENGASE, PMEL, DRD1,
PPP2R2C, CCDC34, NAPG, KLHL14, SKP1, ZBBX, PPP6R1, CUL1, RPS25, FBRSL1, NHLRC4, HROB, C1orf174, POM121, NFU1, CD8A, EIF2B2, PDCL, RPL37A, CDR2L, MFN1, ECHDC2, SLC25A24, PHF21B, ZBTB4,
ZNF768, NDUFB10, SLC1A4, SRA1, PIM3, SLK, RRAD, AFTPH, DCAF8, WNT1, CELF5, TSPAN5, COL15A1, ETFB, KLHL26, ACKR2, STUM, ASB7, PRMT2IP, FBXO25, SCX, SIX1, G6PD, NDNF, EXOG,
DR1, SOX2, NMRAL1, TBX21, SKOR1, ATP6V1C2, SUV39H2, IL23A, TNK1, TTC14, BAG5, ACTB, TCEANC2, VWA3B, NAIF1, HGSNAT, TRAP1, SACS, GDF9, PLPP2, CLPB, COX11, ARHGEF9, MFAP5, CANT1,
TMEM212, INTS7, LENEP, NCAPG2, NEMF, AAK1, HACD1, CCDC61, PON2, CYFIP2, ANAPC11, CCNL2, TUBA1A, CA8, IL17RB, CARD19, SFT2D1, FAM110A, C5orf22, ADPRM, SLC9A8, FRAT2, ASDURF, ALDH3B1, PRPF38B,
TP53BP2, RGS12, RAP1A, SPEF1, SLC20A1, RPS6KL1, SIX6, SYN3, B3GNT9, ZNF281, HNRNPC, RNF4, LTBP3, PPP1R12A, PUS3, EIF4EBP3, NXT1, ANKRD44, ANAPC7, TMEM204, DNM2, TMEM151B, CFAP46, MAPK11, TRPC3,
ARPC5, TMC7, XKR4, STARD7, DLGAP4, GATAD1, ATP23, SRSF11, MAFB, TRA2B, NIT1, CGRRF1, JAK1, ANKRD34A, ELAVL2, LIG4, OPTN, GPR139, HSF2BP, TMEM216, ARGLU1, RPL18A, ARHGAP42, SDF4, PRSS56,
OFD1, SMCHD1, EPB41L4A, CEP76, CENPN, BPGM, PHLDB3, SLITRK5, MED30, DCAF13, ZFYVE9, HSPA14, MTMR10, PM20D2, PIKFYVE, PPM1G, CMBL, RNF5, AP3S2, CPEB1, SLC35E3, CRABP2, ZNF707, PLEKHO2, ZFP36L1,
IMP3, EDEM1, SFR1, ZNF133, ZNF460, LMX1B, IDH3G, SLC25A22, CLDN12, LRRC58, GOLM1, H2AC11, SERPINB1, MAP4K3, IRF2BP1, CACNB4, PCBD1, RAB43, PRPF3, SIPA1L1, PI4KA, TYW1, DEPDC1B, MORC2, IRF4,
NKX1-2, QRFP, TAFA2, LTN1, YIPF4, CNTNAP1, RASA3, NT5M, ARID5B, PPARD, CHURC1-FNTB, DYNLT4, WDR59, WDR47, LHX3, TINF2, COPG2, EBNA1BP2, SH3RF2, FSCN1, SSH3, DELE1, G3BP2, TMEM181, ZNF844,
MXD3, RAB8A, LTO1, TAFA5, CDK5RAP1, MTHFSD, SH3BGRL2, NOTCH2, NAGPA, DOCK4, ULBP2, KAAG1, HTR7, PAX6, SGO1, SLC41A2, TRAJ31, NUMB, TNIP2, CEBPZ, GOLM2, MAPKAP1, HAP1, TAF1A, MTSS1,
CGGBP1, OLR1, BCAR3, HID1, FAT1, IFT46, POLR2J3, SLC25A37, CELF3, ATP2A2, STK10, MSRB2, YIF1A, CFAP119, ANKRD50, CCNO, BCL2L11, MANBAL, ATP5IF1, NARF, PCOLCE, ZNF112, COL1A2, INTS2, RNF31,
CCDC194, SVOP, TOM1, GGA3, RUSC2, PAOX, PLEKHA8, SMC1B, TTLL6, STAC, KDM8, DGKD, TTPAL, DNAAF4, TXNDC12, UBE2D2, RFC4, SYBU, CABIN1, SNTA1, OLFM1, KHDC1, POU6F2, KLHL42, MLXIP,
WRN, DYNC2H1, NDUFC1, SERPINA10, GAK, ERI2, NEDD4L, CCNC, ATP5MF-PTCD1, CLCF1, TRIM34, RPS21, RPS7, PTPRF, CALCRL, COX7A2L, LAMB2, ABHD14A, CC2D1A, MID1IP1, HLA-A, SUN1, ELAVL4, ZNF714, TJAP1,
EMG1, BBX, MED21, METTL22, RASA4B, TLNRD1, UBE2J1, ZNF280D, BLOC1S5, ATN1, CDAN1, TMC8, DLX2, STEAP2, GPR87, PYROXD1, TNFRSF10C, ZMYM1, COA7, C22orf39, LCA5, TRAPPC9, ZNF594, BRD7, TRMT10C,
ZFAND6, MISP3, NRG2, PDLIM4, MORN2, RNFT1, POM121C, GPATCH2, BICD1, RNF126, TPST1, GALK2, OCRL, ACSL4, CHCT1, NRN1, ADGRA3, PAK1, CCDC50, PBRM1, HAND2, TMEM106C, MOSMO, CORO7-PAM16, IFT22,
TRMT1, ZNF703, CEP192, RIF1, SCD5, ISG20, HTR1D, SPATA2, DUSP12, LRRN4, MBD1, PLA2G4B, HCCS, LMAN1, ISL2, HDAC8, ARAP2, ATMIN, CSNK2A2, ERBB2, CBL, ARID3C, HYCC2, DHRS12, NRBP2,
ZNF319, SLC60A1, SULT4A1, SSTR2, IL7, PBX3, MXRA8, GVQW3, CFL1, NUFIP1, MFGE8, KRR1, PPFIA3, ZNF257, PTPRE, ATP5MC1, TSR1, CTXND1, SLIRP, COL4A6, HBEGF, CSRP1, TMOD3, ABCA7, CIB2,
MGME1, ATG101, GSR, SEPSECS, PRAF2, IFT81, MGRN1, PPCDC, CIMIP2B, RPL31, INF2, ZNF646, DOCK5, PEAR1, SBNO2, GFOD2, UGGT2, RNF7, NALF2, ROCK1, TRAPPC6B, TRAPPC2, PDLIM5, WASHC2C, NSG1,
ZNF571, CARD10, TMEM64, TXNL1, PODXL, DPY30, NPM3, COMTD1, MIEF2, KCNK10, MRTO4, CHMP2A, SRCIN1, ZNF165, DGCR8, TCOF1, ANKRD49, ST3GAL5, TRIM4, NSG2, PRKAB1, PPP2R5E, PWWP2B, TUBGCP3, WDR3,
RAB3B, BBS10, MARCHF5, ZNF396, DCTN5, NFS1, ZNF789, SENP3, SEC61A2, HSD17B8, FUS, ZSWIM4, NEK8, LIN54, CDKAL1, PFKL, PAXIP1, CPPED1, DAPK2, GABBR1, SGCB, ATP4A, HIC2, TOMM5, CADPS2,
MOSPD3, SH2B2, BAG4, SFMBT2, RNASEH2C, PALMD, SEC61A1, VPS13C, KIAA1549, RNF10, FN3K, DGKE, TLCD5, FZD4, RRAGC, UBR5, LMTK1, ERVK3-1, CYP26B1, TMEM25, MFSD11, TLCD4, SRRT, SGPP1, VAPA,
ZNF415, C8orf82, AZGP1, THRA, FBXO17, HMGA1, NQO1, PARP16, HSPB6, SLC6A6, TTC39A, KLF11, MAPK15, EIF2AK4, FSD1, RPUSD1, DCUN1D2, ELL2, TFCP2, SMARCB1, ADRM1, CTU1, PRMT3, LRRN4CL, UBAP2,
PSMD12, QTRT2, ZNF652, FZD2, DIP2C-AS1, INIP, STARD4, EXT1, SENP5, TVP23C, PRDM10, TRUB1, DCP1A, BMERB1, IK, C6orf52, TRAIP, PTPN21, SLC38A11, TEX10, METRN, TFR2, SYMPK, SHLD3, ATP13A1,
EXOSC6, ARRDC4, ANKS6, CPAP, SUSD6, GPR153, FAM8A1, ATF3, DNAJB4, ZNF138, TFE3, VPS26A, FAM86C1P, ADO, RFK, DLX6, PCED1A, NEK6, ZNHIT1, OSBPL8, RAB3IP, TBX1, FGF7, EHD2, DNAAF1,
FAM86B1, CDC25A, MKI67, NHLRC1, ZKSCAN3, ANAPC16, MRPS12, TMSB15A, PLXDC2, FAM20A, CENPVL3, TANC1, EIF4ENIF1, LZTS2, HMGN1, CNTD1, FRYL, ITPKA, PITPNM3, LRIG2, CDK4, TMBIM4, HES2, C19orf25, IFT54,
CACNA2D4, HSPA4, YTHDC1, IMPA2, KEAP1, NUDT13, RPP38, ADAM19, MMP28, HERC5, NUDT6, BMPR1B, RTEL1-TNFRSF6B, KLF4, PYM1, TBC1D25, NR4A2, LRMDA, ADPRHL1, VAT1L, MAP7D3, ACTR3C, CNIH1, CARHSP1, SPATA18,
DLAT, CGNL1, CIRBP, LNPK, SPAST, CHD7, INSR, BTF3, GRN, MARCHF1, C8orf58, VPS51, PLEKHH3, UBE2V2, TICAM2, SERPINF1, ADAM9, RANBP2, TMEM120A, CNOT11, APOL1, MAPK8IP1, MAP1LC3B, SMYD5, ALDH1B1,
RSL24D1, FAM91A1, FBXL15, USH1G, H2AX, TMEM100, RAB5IF, ANKRD65, HIKESHI, ADAMTS10, CCDC144NL, LIMCH1, FNDC5, ATP6V1D, CXXC1, HERC3, SLC18B1, ATRAID, CAMLG, IL34, VIP, UMAD1, SLC26A9, MAP3K7CL, ARFRP1,
TBC1D1, HOXB5, ZNF701, SPAG16, SNCG, LHFPL4, TRAF7, KLHDC2, EIF5B, MAP4K2, SCRT1, GGH, NLGN1, PSD2, FBF1, TF, TOX2, RARB, DST, FOXN2, KREMEN1, LGALSL, SCAND1, GRK3, STK24,
INVS, IPMK, ANO2, COASY, RPIA, PLLP, EIF1, HAT1, GPLD1, HOXC10, EFCAB7, GRB14, MARS2, KATNIP, PIK3CA, CUL5, CD44, RAD51AP1, SIPA1, STK11IP, YLPM1, TTC34, HDAC4, MMP11, LCNL1,
MYCBP, DENND2A, MED19, EDRF1, ADAMTSL2, WWC2, ZNF276, YPEL4, NAA80, NAA16, RHBDF1, PARP8, TACO1, CREG2, ETV1, USP4, TGFBRAP1, TMEM39A, MBNL2, RETSAT, HIGD1B, HUNK, PDIA5, ACOT1, LZIC,
PSMD6, TUSC3, WIPI2, HDX, RPS6, AKR7A2, CDO1, DYNC1H1, RNH1, KRABD2, ZKSCAN8, CD83, ESRP1, MESD, ZSCAN9, CPAMD8, ZNF331, DLL4, GPHRA, VARS1, STX10, TMEM177, ADGRB2, HSD17B10, ZNF354B,
SH3BP5L, OPA1, PLCL1, KYAT3, ZNRD2, RUVBL1, MANF, AHNAK, PHTF1, MCUR1, IL22RA1, IMMP1L, RIPOR1, FRS3, LRP3, BRD2, SDK1, C11orf65, HSD17B11, HOXA6, SLC25A3, A2M, CDCA8, RAP2C, ZRSR2,
NUP62, ORC4, KLHL17, ZBED11, SEPHS2, PABPC5, BLMH, SESN3, FBXO45, FOXC2, ZNF280B, FBXO33, PIPOX, TIGD5, HSP90AA1, RPL15, CHAF1B, ZNF345, FGF10, EXOSC1, SPINK2, SPG11, ZNF607, AFF1, MIIP,
GALM, ZNF467, TSKU, CNPY4, HOXA9, TMEM129, TDRD7, GPD2, MSH6, AUNIP, STK4, RMP64, ANGEL1, ARHGAP6, POLR2G, RCAN2, GFPT1, DENND3, COX7A2, GPR50, MBOAT1, GOLGA4, TIMM8A, RPS27, MIF4GD,
ZNF823, IFIH1, ERV3-1, FLNA, ZNF850, TMEM50B, RAB4B, ZNF438, SEPTIN4, LAMTOR5, RPL22, CCNB1IP1, GBP2, FLYWCH1, GOPC, CEP43, DGUOK, TTC5, IVNS1ABP, ABLIM2, GPD1L, NDUFA13, EIF3J, RFTN1, TMEM87A,
DAO, FOLH1, DHDDS, CEP19, CHD8, GPR176, OVCA2, DRC4, CLDN7, DNAI4, TRIR, KCNQ2, MNT, SMAD7, ULBP3, SLCO2A1, BRIP1, DPH1, CADM2, CDC123, HIVEP1, ZNF143, KAT2B, COA5, SIPA1L3,
MAP3K12, HEXA, DHX16, ELOVL2, CHMP1A, BHLHA15, LRRC37A3, RPS17, ATP8A2, PHF10, DENND1C, PLEKHG4B, EID1, CFAP418, NEXN, MATR3, ASTL, HNRNPD, APOLD1, TBC1D14, CNBP, MEAK7, ATP5PB, BBS4, ZNF708,
INO80B, TERF2IP, KRT15, SYP, STOX1, WNT10A, TEKT1, LSM14A, ULK3, PPP1R16B, TRMT11, PRR5, PAQR4, DRG1, APLN, PITX2, IFT27, ZBTB14, ARF5, TTC23L, SHC3, ERCC6, DCAF6, CTNNBL1, STRN,
YIPF5, GBP3, PHF19, CCNY, PCMTD1, RNF6, FAM156A, KRT12, NKIRAS2, PEX14, FKBP5, TUBG2, ZNF658, DUSP8, FDX1, STK39, RHBDD2, RPS16, STMN1, NTS, CREB3L4, PREP, ANGPT1, TP53RK, BCORL1,
WDR5B, SMARCA1, PSTPIP1, EHF, ICMT, NEDD9, TFB2M, INAFM1, RNF2, WDR38, BACH2, FBXO31, ZFPM1, FHIP1A, ACOX1, OGDH, ORAI3, PRPF8, CTSK, GDAP1, ACACA, ATP12A, SLC25A25, BST2, POT1,
ZNF230, POFUT4, MRPL10, FAM178B, SEC23IP, ZNF273, PDZD7, GPR160, MTMR9, SERHL2, MED8, SLC35G5, NRGN, LAMTOR3, LARP7, NUDT16, GNPDA1, ZNF770, SCN2A, TRAM1, MRPL33, SARS2, ZCCHC10, SLC32A1, ETNK1,
B4GALT6, LRRK1, RPA3, SMYD4, MED25, ZNF614, P2RY8, TAF4, PRPF4, AAMP, VPS11, MAU2, AGFG2, FAM229B, ABCA3, ZNF300, FAM111A, ZNF569, KLC2, CDK9, CCDC163, STRAP, KIAA0319L, NPPB, CCT6B,
HCN1, PRICKLE1, NKX6-1, GJA3, MAN2A1, H2BC4, STAU2, KCNK4, CDK6, S100A13, EPHA1, ZYG11A, ZNF282, TMEM145, ZNF500, PRMT7, C6orf47, LHX4, SKIC3, SORBS1, MMACHC, PGP, ZBTB20, UBE2D4, NREP,
CCDC38, BFAR, TOP1MT, ARHGEF11, PIGH, IGFBP5, DENND10, RAB12, ALX4, STX1A, ADAM11, USP22, ZSCAN30, TSC22D3, ZCCHC9, SHF, IAH1, FKTN, UCK2, BSG, GAA, ZBTB7C, ITPR3, NECAB3, ELP4,
FLAD1, FXYD2, PER1, TEX264, MOGS, ASF1B, VIPR2, DNA2, BEAN1, CHN1, ZNF75A, FMC1, CIITA, KNDC1, VSTM2B, ANKRD20A3P, COX7B, ZNF787, COQ8B, THAP3, ARL13B, SNRPE, NGLY1, IRF2BPL, ZBTB33,
CLASP1, ARMH1, DNAAF3, CINP, PDIK1L, C1orf35, RPP40, CAMKK2, GMPPA, EHHADH, C18orf54, GMIP, HECTD3, KDM2A, JPH4, TPBGL, SLC2A4RG, RSPH10B2, SIMC1, TAB3, ZBTB1, DRG2, SNAPIN, RABGGTB, EXO1,
NKIRAS1, G3BP1, TNFRSF11A, MTFR2, LY6G5C, ERO1A, ADCY6, STX3, GYS1, FGF20, EZH1, ZNF669, WIPF3, PEX13, KLHL36, NDFIP1, CPSF7, ADGRG3, APOB, SLC6A17, PSAP, DPF3, CAMSAP1, NDUFS8, MMS22L,
IBA57, KANK4, NCAPH2, HOXB6, PTS, CYB5R3, SLITRK4, MSL2, EPG5, ZSWIM8, RIN3, PPP1R12B, ARID3A, UBE2E1, SHB, MAFK, SPMIP1, NDUFA10, KIF5A, CARM1, ITGB2, LHFPL6, SMAD4, THSD1, MTPN,
AASDH, MPP3, SRPRB, CDC14A, COX19, ARF1, PRKX, SLC35D4, MTUS2, SUN2, NDUFS7, NEURL1, IRGQ, TNRC6A, MDFIC, ZBED8, ZFP82, SYT7, METTL23, PSRC1, KHK, OSTC, SLC24A3, PER3, FBXL3,
NFE2, CLCN6, SYT8, NALF1, F3, SLC27A1, EDNRA, ZNF618, CSNK1D, B3GALT2, PYCR1, THYN1, ZNF341, LPAR3, ARMH3, KAT2A, RBBP9, WDR12, SARNP, NSUN3, JAM3, RHOBTB1, REEP6, VMAC, CPM,
GPANK1, RBM28, P3H4, ARHGEF2, PRR7, RNF149, CBFB, HPRT1, POLD1, GBP5, ACER2, STX8, FOSL1, HNRNPH1, ALKBH8, UBE2Z, DRAM2, MOBP, L3MBTL4, KIF4A, SLAIN1, DCAF10, NUS1, RAB24, NSRP1,
FGF2, ZNF518A, TJP2, SOCS5, SLC25A17, FDX2, EAPP, TMEM18, GLRB, PNMA1, TUT7, ZNF704, DDX47, CPT1C, RNF146, UBE2Q2, UGT8, NRIP3, SNX13, GRM2, RAB1B, CBX6, TNNI3, PNPLA3, IFNAR2,
CD82, BMPR1A, TRIM29, PHLDA3, LIF, LMBR1, MYL6B, TTI2, PIAS3, CIP2A, FBL, CDK10, EN1, ZNF830, SERPINA6, ZNF32, ENC1, RELL2, SYT3, LSM4, PIN1, ZNF585A, ARPC4-TTLL3, FAM220A, SPAG6,
POLDIP3, RASGRP2, COQ3, ATG13, ADH5, DNAJA3, TSPAN15, SDK2, RPL37, UBQLN2, ZNF473, AFF4, CLDN16, SLC37A1, LYPD3, ANO6, BRAF, SCRN3, CHSY3, CLIP4, H2BC12, PRKD2, LOXL3, INO80B-WBP1, STAT1,
LYRM1, CSDE1, SOX9, INPP1, TGDS, B3GNT7, DOCK9, GOLGA8B, TTLL3, PRPS2, MLH3, SLC35F5, ING1, PAFAH1B1, ANAPC13, FBXW5, ZNF174, NSD3, DNTTIP2, CCDC174, DENND1A, ZNF383, ENOX1, NFE2L3, ZNF548,
SLC35F1, XPOT, ARHGAP4, SNAP91, CLPX, GPR85, PTOV1, CDC42EP2, SLC36A1, CDS2, B4GALT3, UBE3A, CBX3, PRELID2, PPWD1, RNF144B, TMEM39B, SLC12A8, MRPL15, SPRYD4, MALSU1, MAP4K5, RFX6, SLC25A34, PHKG2,
ITSN2, AQP4, TSPO, RTN4IP1, IFI35, YWHAZ, MTMR2, RRP7A, RNF41, NPY1R, LHX6, EYA3, PEX19, B4GALT4, SLX4IP, SEC24A, FAM3A, NR5A2, CDC42SE2, MAPK14, IL1R1, NDST3, POLR3C, POLR1H, AMPH,
DNAJC18, NKTR, RSBN1L, FBXL6, B3GNT8, SPATA22, ANKLE2, PRM1, RND3, SEMA4B, TLE3, MYO9A, CCR10, CNPY2, RNF135, ARPC2, CBLN1, SLC35G1, AQP6, KCTD12, PKIA, SLC35D2, VMP1, PTGFR, ACBD5,
RNF122, ZNF684, TMEM151A, SLC6A11, NEIL3, IL17RC, CCDC89, ARMC6, TNFSF10, RELN, TRIM39, SH2D3C, DUSP4, RNF24, EDEM2, ERICH5, ZYG11B, TSPAN4, ACSL5, SYTL1, ZNF699, RPL23A, EIF2AK2, ZFYVE21, TTC33,
DXO, ID4, TXLNB, RAB14, ANKRD46, PHYHIPL, KNL1, GSTZ1, ELOVL7, RPL3L, WDR82, DPF1, ZNF511, RNF141, PGCKA1, PRKAG2, RFESD, UAP1, ZBTB21, IFT56, IL4R, CRYL1, PPIL2, AFMID, SPATA31F3,
RAB35, EMILIN1, ARL14EP, LYPD6, HCFC1R1, C1GALT1, FCER1G, DNAH14, ASPHD2, ARHGAP19, BRF2, C19orf47, KDM1A, DISP1, JUNB, GSTA4, PALD1, CAMK1, TYMP, EIF3B, RTN1, WDR53, RPS18, UGP2, NCOA6,
FNDC4, NDUFA1, LSM5, RBMX2, PEDS1, CHGB, RABGAP1, PCBP2, LUM, DESI2, PIGN, ZNF776, TLK2, R3HDM2, SLCO3A1, PIP5K1A, GRB2, STK38, MMRN2, DDB2, HPSE, CHST14, CCDC66, CENPX, CNIH2,
LRWD1, ADI1, MAGOH, POLR2B, C3orf38, PRKACB, MPV17L2, IMPACT, TUBB6, TPR, NEBL, POU2F2, JADE1, BLTP3B, EVL, ATP6V0D1, ZFAND4, CYTH2, VPS9D1, MTMR4, CYP2J2, ZFP28, MRPL16, ST3GAL3, KIF18A,
NHSL3, DPP9, MAP6, TSLIG2, DZIP1, FLYWCH2, EIF2B1, USP38, ZSCAN16, ZNF493, OGFOD2, WNT6, SFSWAP, C11orf24, SCNN1B, PROX1, SIVA1, NFKB2, CLBA1, MED12, UBB, UBTD1, LEFTY1, C3, H2BC18,
SLC12A6, AP3S1, CCSER2, C1QL1, DNAJB12, NHLRC3, ATP1B3, RBM34, KLHL9, FRG1, LRRTM1, NXNL2, TLCD1, CIMAP1B, UBE2N, C14orf132, LMBR1L, B3GNT3, ALG2, DAB2IP, TMEM59L, SLC35A5, AK7, RNMT, MISFA,
UBP1, WDR74, ERCC6L, KANK3, XPNPEP1, ZNF492, APRT, ZFYVE16, PTK6, PPFIA1, CNKSR3, ATP5MF, TUBB3, API5, NKRF, SRP9, INTS8, THUMPD1, C2orf72, NUDT3, MUL1, GTF3C4, ZNF506, CCDC74B, THEM4,
POTEF, MRPL40, PDPR, PRDM15, CDIN1, EXOC7, SHANK2, ZNF775, RITA1, MIER1, ATP6AP2, NDUFA8, GSG1L, BANP, ZNF740, NOD1, ST13, RBM17, MYO18B, EFTUD2, SYNE1, NTF4, BTN2A2, MRRF, ENOSF1,
ATG4A, AHCYL1, RIMS1, RBPMS, MTHFS, TIGD6, TRABD2B, KCNH1, BET1, KCNJ6, ARFGAP2, CABP1, CAB39L, LUZP2, EXD2, DNER, NEMP1, ZBED1, NDUFB4, MAD2L1BP, SUGCT, GRK4, IL32, COX8A, YPEL1,
RNF182, CPT1B, ZNF773, ROCK2, SPMIP4, MYCBPAP, ELF3, TRIOBP, TINAGL1, RTKN2, RHEBL1, BMP3, TEAD1, APCDD1, CHD2, TMEM109, JAK2, TRPV2, PDE4C, SEC24B, TBC1D2, TCF7L1, NME3, AP1G1, SDR39U1,
BRI3BP, ZNF69, WDR5, SMIM13, SLAIN2, PCMTD2, MAP2K3, TDRD12, OSBPL5, CASP9, STYXL1, DENND5A, TBC1D10C, MED13L, MLF1, CENPA, DAAM2, SLC37A3, MAP3K14, NPDC1, YIPF1, TRIM52, MPDU1, CDH11, DDAH2,
SEMA3F, PFDN2, HSF1, SSBP4, LAMB3, CRACR2A, MRS2, SDAD1, TBL3, PTK2B, NAA40, TTC17, C17orf75, ALKBH4, EMC1, SYNJ2BP-COX16, TTC8, SDF2, XPA, FAM168B, CLMB, DOCK11, RNASEH2A, VTN, GRAMD1C,
DLK2, ZNF814, NOL12, ANKRD35, TMEM258, FRS2, EPHX2, LAT, PPP2R5D, THY1, DIPK1A, FGD5, FSTL3, USP48, PPM1B, MEF2D, DUSP13B, LEPROT, DDX60L, AXIN1, CD37, SLC25A38, POLE3, ZNF566, GRIN3B,
PRDX3, DHX34, PLXNA4, AK9, MT1X, MAPK8IP3, TBCA, TCF3, NUP155, PSME3, MANEAL, USP3, ZNF263, TKFC, EIF2AK1, ZNF497, RGS14, RERG, OPN3, BTG2, SUPT20H, MED9, NR1I3, CLTCL1, ABCG5,
GPR27, CAPS, WDR27, CCDC167, MKLN1, SH3YL1, HSPA13, SH2B1, ARMC2, CPEB4, COG4, MACROD1, P2RX6, MRPL37, NPW, SAMD3, TMEM263, CCDC157, SETDB2, RPRD2, SLC23A1, KIF6, SLC35A4, AFG2B, PGGHG,
GRID2IP, ZP3, NDUFAF5, SPATA4, KHDRBS1, FEN1, C1QL2, CFAP68, GREM1, COQ10B, DEPDC1, SNRNP200, DUS3L, COL18A1, RPGRIP1L, HMGXB3, KAT7, CNTROB, HIGD2B, PIWIL4, LRP6, PRKCH, CFAP276, CABCOCO1, ABHD10,
PLBD2, TMEM260, NUDT5, KDM5A, RPS8, GRAMD2A, TNS2, PPM1A, IFIT3, RNF220, FBN2, RIPOR2, CD34, GM2A, BBS1, HINFP, IGHMBP2, SYNPO, QDPR, H1-10, DENND4A, ENTREP2, FAM120A, EYA1, ACP2,
B9D2, ATP6V0E1, BMF, IL15RA, H2BC21, HTR2B, ME3, NR2F6, SYT4, SUMO2, C1GALT1C1L, FAM131A, NAA20, MTHFD1L, EIF3E, TBC1D19, ACADS, PRSS16, MROH6, RTL8C, ZNF791, NLRP7, TMEM161B, CDC26, EFCAB5,
TBX18, IL20RA, SAMTOR, NDEL1, PUM2, ATP6V1G1, FNTA, SLX4, ANKRD29, DAB1, PPT1, C5orf34, RGS6, NDRG4, RASSF1, PTGES, SOCS2, GLIPR1L1, OTUD1, PRPSAP2, DYNC1LI1, PRRG1, ZHX1-C8orf76, LIN37, COA3,
ICAM4, COLEC12, CCDC171, ERMP1, FTCD, KIRREL3, LETM2, CEACAM19, ZNF488, AGL, ITSN1, PWP1, ZYX, E2F4, LRRC75A, PSMC5, SERPINE1, TEX54, PTK2, LRRC36, PITPNM1, PALM3, SP110, PCDH15, ZNF277,
WLS, ZNF503, SBDS, SEL1L, WDR44, NOVA2, FUNDC2, SDF2L1, CHERP, METTL18, STARD10, ATPAF1, CRB2, HERC1, TGFBR3, SLC35B1, RNF26, TNNC2, RPL8, NATD1, ELL3, APH1B, MAN1B1, DGCR2, NANOS3,
GATD1, EFL1, ZNF644, CYC1, RPL18, EPHX1, TRAPPC13, POMGNT2, LDHB, GSG1, INTS4, CYCS, ACTA2, ZFHX4, TULP4, TOR2A, LYPLA2, EP400, VPS16, HRH3, RRAS, TLR1, PDCD2L, TNNI3K, TAF12,
DRC9, PRKD3, TNFAIP1, KRAS, LENG8, CKAP4, HIPK1, SEMA6D, KBTBD3, SORBS3, SHISA3, DMD, MEIS1, BTBD19, CZIB, RPL26, STRN3, STK40, ACAP2, ZBTB46, PTK7, SNRNP70, ASPM, CADM4, PHLPP1,
ZMAT2, NDUFAF6, LSM1, B3GALT5, BTBD6, SF3B2, AKAP3, CILK1, VGLL3, GPR162, HCN3, CCDC40, SCNM1, FAABTP, SLC75A1, USPL1, LRRC71, OPLAH, DOK4, FANK1, RNGTT, ZKSCAN2, C3orf70, SF3A3, VPS29,
HNRNPL, EYS, H3C1, UBXN2B, DYNLT3, EFHD1, EOLA1, VPS37C, MDM2, FGF18, MYO1A, ZC3HC1, CNGB1, PGBD2, ZHX2, AP3B1, LAMA2, ZNF511-PRAP1, CWC22, CFAP96, ACAT1, PCDH9, KDM4D, TIPE3, NCR3LG1,
YIPF2, ZRANB3, TGFB3, SPATA21, CKB, VWA7, ACTRT3, CCBE1, LPXN, TMEM237, HNRNPM, SPIN4, PINLYP, PRR29, ZNF382, ZC3H11D, TBL2, NPRL2, NEURL2, MTMR8, ABTB2, CLCN2, CDKN2D, TOLLIP, IFRD2,
ANKRD13A, ARMC10, CHURC1, SMAD5, ERG28, TBC1D9, EPN2, RASGEF1C, SIK2, OLFM2, NUP35, C11orf98, OGFOD3, CLMN, RARG, GPATCH11, TBX2, DUSP11, H2AZ1, EPB41L4B, ZNF572, ZNF79, PRSS23, ERI3, TRMT6,
KDM4A, ARHGAP12, FAM185A, DNASE1L2, FUBP1, VEGFB, MRPS18C, IDH3B, CTDSPL, FTL, PISD, PKP4, SOAT1, RTTN, ELOVL4, TPM2, ADCK5, FAN1, GPKOW, TMBIM6, PI4KB, ZNF486, TMPRSS2, TRAJ26, RBM48,
CASTOR3P, SLC4A7, EIF3I, DENND2C, KLHL33, KCNJ4, FAM53C, PSEN1, SLC7A10, MAP3K4, TEX2, PPIP5K2, LDLRAD4, SNRNP35, ZNF664, SMIM15, UTP11, PSMF1, ANO4, LIN7B, PRKAB2, E2F6, PAXBP1, PSMA7, CTIF,
SLC3A2, RAI2, C1S, SLC35D3, STAU1, HNRNPK, UBLCP1, CFAP97, ST6GAL2, TAS1R3, TRIM5, COQ2, COL4A2, IKBIP, ZNF280C, SLC9B1, PKN2, SUSD3, ANKRD39, GUCA1B, OGFOD1, TOX3, NOB1, NICOL1, HTR1A
